Pathway: fibroblast growth factor signaling pathway
Species: Rattus norvegicus
Database: Rat Genome Database Pathway Ontology annotations
Description: The family of fibroblast growth factors (FGF) comprises 22 ligands classified into seven phylogenetic subfamilies and three groups by mode of action: the intracellular intracrine and the extracellular paracrine or canonical and endocrine or hormone-like groups. The paracrine subfamilies signal via the fibroblast growth factor receptors (FGFR), receptor tyrosine kinases (RTK). The endocrine subfamily is FGFR-dependent but the affinity towards the receptors is low and it relies on the Klotho family of transmembrane proteins. The intracrine subfamily is FGFR-independent. Overall, the pathway plays important roles during embryonic and postnatal development, neuromodulation, mineral metabolism and homeostasis. Deregulation of the pathway has been associated with neoplastic and metabolic diseases.
Identifier: PW:0000328
Parent terms: is a growth factor signaling pathway
Evidence codes: IDA direct assay; IMP mutant phenotype; ISO sequence orthology

Genes annotated directly (4):
- Fgf9 (fibroblast growth factor 9): IDA PMID:15231666; ISO from PID
- Fgfr2 (fibroblast growth factor receptor 2): IMP PMID:15292181; ISO from PID
- Fgfr3 (fibroblast growth factor receptor 3): IDA PMID:15231666
- Kl (Klotho): ISO PMID:16436388

Genes annotated directly: ISO from PID (52):
Akt1, Bglap, Camk2a, Cbl, Cdh1, Cdh2, Ctnnd1, Cttn, Fgf1, Fgf17, Fgf18, Fgf19, Fgf2, Fgf23, Fgf4, Fgf6, Fgf8, Fgfr1, Fgfr4, Fos, Frs2, Gab1, Grb2, Hgf, Il17rd,
Jun, Klb, Mapk1, Mapk3, Met, Mmp9, Ncam1, Pak4, Pdpk1, Pik3ca, Pik3r1, Plau, Plaur, Plcg1, Ptk2b, Ptpn11, Rps6ka1, Runx2, Sdc2, Shc1, Sos1, Spp1, Spry2, Src, Ssh1,
Stat1, Stat5b
